# antennal olfactory receptor neuron of basiconic sensillum

Organism: Drosophila melanogaster
Source: Alliance of Genome Resources curated wild-type expression

Odorant receptor neuron (ORN) whose dendrite transduces signals from a basiconic antennal sensillum.

Genes expressed here (1):
- amos (absent MD neurons and olfactory sensilla): (adult stage, in situ reporter) PMID:26663477

Further genes annotated to more specific terms (34):
Or92a, Or42b, Or49b, Or67b, onecut, Xbp1, acj6, Or98a, Or69a, Or98b, Or82a, Or56a, Orco, Or7a, Or47a, Or49a, Or9a, Or67d, Or85b, Or59b, Eip93F, Or13a, Or33c, Or67a, Or43b,
Or85a, Or22a, rn, Or22b, Gr10a, Or67c, Or85f, Or10a, Fer1

Identifier: FBbt:00049977
Synonyms: antennal basiconic sensillum ORN
Parent terms: is a eo neuron; is a adult antennal olfactory receptor neuron
Child terms with annotated genes: adult olfactory receptor neuron Or85b (2); adult olfactory receptor neuron Or59b (1); adult olfactory receptor neuron Or7a (1); adult olfactory receptor neuron Or9a (1); adult olfactory receptor neuron Or10a (2); adult olfactory receptor neuron Or13a (2); adult olfactory receptor neuron Or67a (3); adult olfactory receptor neuron Or67b (1); adult olfactory receptor neuron Or22 (4); adult olfactory receptor neuron Or67c (2); adult olfactory receptor neuron Or69a (1); adult olfactory receptor neuron Or82a (2); adult olfactory receptor neuron Or42b (1); adult olfactory receptor neuron Or85a (1); adult olfactory receptor neuron Or43b (1); adult olfactory receptor neuron Or47a (3); adult olfactory receptor neuron Or49a/85f (3); adult olfactory receptor neuron Or92a (7); adult olfactory receptor neuron Or49b (1); adult olfactory receptor neuron Or98a (2); adult olfactory receptor neuron Or56a (1)
